Organism: Rattus norvegicus
Source: Alliance of Genome Resources disease annotations
Evidence codes: IEA electronic annotation

Associated genes (1):
- Prpf3 (pre-mRNA processing factor 3): implicated via orthology, IEA based on PRPF3 (Hsa), Prpf3 (Mmu)

Disease: retinitis pigmentosa 18
A retinitis pigmentosa that has material basis in mutation in the PRPF3 gene on chromosome 1q21.
Identifier: DOID:0110356
Synonyms: PRPF3-related condition; PRPF3-RELATED DISORDERS; RP18
Parent terms: is a autosomal dominant disease; is a retinitis pigmentosa
